Organism: Homo sapiens
Source: Alliance of Genome Resources disease annotations
Evidence codes: IAGP association of genotype and phenotype; IEA electronic annotation

Associated genes (7):
- DEGS1 (delta 4-desaturase, sphingolipid 1): implicated via orthology, IEA based on degs1 (Dre)
- MAL (mal, T cell differentiation protein (MAL blood group)): implicated, IAGP
- POLR3A (RNA polymerase III subunit A): implicated via orthology, IEA based on RPO31 (Sce)
- POLR1A (RNA polymerase I subunit A): implicated, IAGP
- POLR3K (RNA polymerase III subunit K): implicated via orthology, IEA based on RPC11 (Sce)
- POLR1C (RNA polymerase I and III subunit C): implicated via orthology, IEA based on RPC40 (Sce)
- POLR3B (RNA polymerase III subunit B): implicated via orthology, IEA based on RET1 (Sce)

Further genes annotated to more specific terms (22):
HSPD1, HIKESHI, TUBB4A, HYCC1, GJC2, CLDN11, AIMP2, PLP1, VPS11, PYCR2, TMEM163, HYCC2, UFM1, AIMP1, EPRS1, ATP11A, SLC35B2, TMEM63A, RARS1, CNP, RNF220, TMEM106B

Disease: hypomyelinating leukodystrophy
A leukodystrophy characterized by improper formation of the myelin sheath in the central nervous system resulting in T2 hyperintensity and variable T1 signal on magnetic resonance imaging.
Identifier: DOID:0060786
Synonyms: HLD
Parent terms: is a leukodystrophy; is a Hereditary Central Nervous System Demyelinating Diseases
Child terms with annotated genes: hypomyelinating leukodystrophy 2 (1); hypomyelinating leukodystrophy 10 (1); hypomyelinating leukodystrophy 4 (1); hypomyelinating leukodystrophy 3 (1); hypomyelinating leukodystrophy 9 (1); hypomyelinating leukodystrophy 11 (1); hypomyelinating leukodystrophy 5 (2); hypomyelinating leukodystrophy 7 (1); hypomyelinating leukodystrophy 13 (1); hypomyelinating leukodystrophy 12 (1); hypomyelinating leukodystrophy 8 (1); hypomyelinating leukodystrophy 6 (1); hypomyelinating leukodystrophy 23 (1); hypomyelinating leukodystrophy 15 (1); hypomyelinating leukodystrophy 18 (1); hypomyelinating leukodystrophy 19 (1); hypomyelinating leukodystrophy 25 (1); hypomyelinating leukodystrophy 22 (1); hypomyelinating leukodystrophy 26 (1); hypomyelinating leukodystrophy 17 (1); hypomyelinating leukodystrophy 16 (1); hypomyelinating leukodystrophy 24 (1); hypomyelinating leukodystrophy 21 (1); hypomyelinating leukodystrophy 14 (1); hypomyelinating leukodystrophy 20 (1); Pelizaeus-Merzbacher disease (1)
